# Lung A-549 BTO:0000018 A549 NCI60

Organism: Homo sapiens
Source: Enrichr library ProteomicsDB 2020
Set type: proteins with high abundance in a cell line or tissue by mass spectrometry
Resource: https://www.proteomicsdb.org/

Genes (154):
GTF2IRD1, RPL3, SIK2, ZFAND3, AKR1B1, FBXO11, REST, S100A10, RBM4B, FLNB, NQO1, RGL2, BARD1, LBH, NABP2, INA, SQSTM1, ZBTB25, USP3, RHPN2, PRDX1, PHF21A, FBXO21, PHF12, TRERF1,
CSPP1, RPL24, RPS7, AKR1B10, PFKFB3, SREBF2, MED21, DNM1, SH2D4A, TXN, RPL30, CBR1, LARP6, MAT2A, TXNRD1, TRIM16, CEBPB, IGFBP4, RPL26, TFPI2, SMYD5, RPS12, LATS1, RPL15, TPCN1,
UGDH, FKBP1A, RPL32, MPRIP, ASB9, GCLC, CENPU, TKT, CKS1B, CASZ1, DNAJA1, C19orf33, RNASEH1, DSTN, ADAT1, NEDD4, AHNAK2, LACTB2, TLE1, TNS3, ELOF1, HPGD, KRT7, KRT8, ACTN4,
SNX14, PTGR1, TNRC18, BLVRB, RPL18, MTUS1, WNK2, GSR, AKR1D1, RASSF7, AKR1C2, EPC1, NDEL1, RPL29, SNRPD2, METTL2A, BCOR, STARD13, RPS29, ANXA1, LMTK2, YWHAQ, TCEAL1, ALDH3A1, NRCAM,
TTC21B, PLXNA2, RPS27L, SRSF8, GEMIN7, POLI, RPS27A, WDR73, TPPP3, PGD, AP4S1, LYST, SENP6, TRRAP, PDE4D, ACLY, CSNK2A1, G6PD, TMSB4X, AKR1C3, UBE2T, EVI5, EPN2, MYO15B, ANAPC13,
FCER1G, KDM6A, CBFA2T2, GPX2, AHDC1, CTSL, ITGB8, ARHGAP39, TNRC6C, FAAP100, CSRP1, MANSC1, RPL35, USP40, KIFC3, RPL4, ZBTB2, MPLKIP, KYNU, UACA, MSRB3, CES1, TBX3, PGAM1, ALDH1A1,
POLR3H, KRT18, DCTPP1, CRIP1
